Organism: Homo sapiens
Source: Enrichr library ProteomicsDB 2020
Set type: proteins with high abundance in a cell line or tissue by mass spectrometry
Resource: https://www.proteomicsdb.org/

Genes (184):
ACCS, ACP1, ACY3, ADA, ADAT1, AGFG2, AGPAT3, AHDC1, AIMP2, AMBRA1, AMOT, AP3S1, APIP, APOBEC3G, ARHGAP39, ASPSCR1, ATG2B, ATP5F1E, BARD1, BCOR, BNIP3, CAPN1, CAPN15, CASZ1, CBFA2T2,
CD274, CD40, CD46, CD80, CENPM, CMAS, COX6C, CPSF6, CRELD2, CRYM, CSPP1, CTDSP1, CTPS1, CTSZ, CXorf38, DAXX, DCTD, EIF2B1, EPC1, ERAP1, EVI5, EWSR1, FAAH2, FAAP100, FBXO11,
FCER1G, FNBP1, FUNDC2, GBE1, GEMIN8, GHITM, GPR108, GPR15, GPSM3, GPX1, GTF2IRD1, GTF3A, GUK1, GXYLT1, H1-3, H3-3B, HACL1, HLA-DPB1, HVCN1, ICAM3, IGHG1, ITGB8, IVL, JCHAIN, KDM3A,
KDM6A, KHNYN, LAPTM5, LARP6, LATS1, LIMA1, LIMK1, LIMK2, LMAN1, LMTK2, LSP1, LYPLA2, LYSMD2, LYST, MANSC1, MAP7D2, MED27, MRE11, MRPL14, MRPL32, MSL1, MT-CO3, MYOC, NCALD, NCF2,
NDEL1, NDOR1, NDUFC1, NDUFV1, NHP2, NMT1, OAS3, OXCT1, PASK, PDHA1, PGPEP1, PHF12, PHF21A, PLXNA2, PML, POLI, POLR2K, PPHLN1, PPIE, PRPSAP2, PRRC1, PSMA7, PSMD3, PTPN6, RAB28,
RAB5B, RAD1, RALGAPA2, REST, RGL2, RLIM, RNF114, RNF115, RPL28, RYBP, SAFB2, SASH3, SEMA7A, SENP6, SF1, SFT2D2, SH3BGRL, SIDT2, SIK2, SLAMF7, SLC12A4, SLC35F3, SLC39A1, SLTM, SNRPB2,
SNX14, SREBF2, SRP72, STARD13, SUMO3, TADA3, TBX3, TCEA1, TCEAL3, TIMM17B, TIPRL, TM7SF3, TNRC18, TNRC6C, TPCN1, TPD52, TRERF1, TRIP10, TTC21B, UBE2D2, UBE2E2, UBE2E3, UBE2F, UFC1, UPF3A,
UQCR10, USP40, VAMP5, VAPA, VPS11, ZBTB2, ZC3H12D, ZCCHC17, ZFP36L1

Gene set: Lymphoblastoid BTO:0000773 X126.126 HM71.GM12878
